GO term: microtubule cytoskeleton organization
Species: Aspergillus nidulans FGSC A4
Database: Gene Ontology annotations
Description: A process that is carried out at the cellular level which results in the assembly, arrangement of constituent parts, or disassembly of cytoskeletal structures comprising microtubules and their associated proteins.
Identifier: GO:0000226
Synonyms: microtubule cytoskeleton organisation
Parent terms: is a cytoskeleton organization; is a microtubule-based process
Child terms with annotated genes: microtubule bundle formation (1); microtubule nucleation (9); spindle organization (36); establishment or maintenance of microtubule cytoskeleton polarity (2); microtubule organizing center organization (6); microtubule polymerization or depolymerization (14); cytoplasmic microtubule organization (15); microtubule anchoring (3); microtubule severing (1); establishment of spindle localization (7); microtubule cytoskeleton organization involved in mitosis (33)
Aspect: biological process
Evidence codes: IBA biological aspect of ancestor; IEA electronic annotation; IGI genetic interaction; IMP mutant phenotype

Genes annotated directly (4):
- ANIA_02101 (protein migA): acts upstream of or within, IMP PMID:26272919
- ANIA_02128 (putative microtubule associated protein (Ase1)): involved in, IBA; IEA
- apsA (protein apsA): involved in, IBA | acts upstream of or within, IGI with AspGD:ASPL0000033533 PMID:16105883; IMP PMID:16105883
- benA: involved in, IBA; IEA

Genes annotated directly: involved in, IEA (8):
- ANIA_00306 (actin-related protein 2/3 complex subunit 2)
- ANIA_01005 (protein gcpF)
- ANIA_02176 (protein gcpD)
- ANIA_04867 (protein gcpC)
- ANIA_05873 (protein gcpB)
- ANIA_08120 (protein gcpE)
- rho3 (Rho family GTPase RHO3)
- stu1

Genes annotated directly: involved in, IBA (15):
ANIA_03022 tubA ANIA_10627 ANIA_04664 cdcA cdc31 ANIA_06914 tubC ANIA_05531 camA ANIA_06187 ANIA_05829 ANIA_00108 ANIA_05082 tubB

Further genes annotated to more specific terms (40):
- alpA (protein alpA)
- AN1361
- ANIA_00715 (survivin)
- ANIA_01424 (uncharacterized protein)
- ANIA_02247 (uncharacterized protein)
- ANIA_02886 (protein katA)
- ANIA_03062 (protein pcpA)
- ANIA_03691 (putative AAA family ATPase)
- ANIA_03724 (uncharacterized protein)
- ANIA_04085 (protein phosphatase 2A structural subunit TPD3)
- ANIA_05116 (tubulin-folding cofactor B)
- ANIA_05126 (protein HookA)
- ANIA_05403 (uncharacterized protein)
- ANIA_05451 (ubiquitin domain-containing protein DSK2)
- ANIA_05815 (aurora family serine/threonine-protein kinase)
- ANIA_06323 (protein nudM)
- ANIA_07283 (cysteine-rich PDZ-binding protein)
- ANIA_10137 (WD40 repeat domain-containing protein)
- ANIA_10225 (uncharacterized protein)
- ANIA_11123 (uncharacterized protein)
- bcp1
- bimC
- bimG
- cdc48 (AAA family ATPase CDC48)
- eb1 (microtubule-binding protein BIM1)
- kipA (protein kipA)
- kipB (kinesin family protein kipB)
- klpA
- mipA
- npl4 (nuclear protein localization protein 4)
- nudA (dynein heavy chain)
- nudE
- nudF (dynein regulator nudF)
- nudG (dynein light chain nudG)
- nuf2 (kinetochore-associated Ndc80 complex subunit NUF2)
- plkA (protein plkA)
- rrd1
- rrd2
- tvp38
- ubx1
